hyperphosphatasia with impaired intellectual development syndrome
Saccharomyces cerevisiae S288C, Alliance of Genome Resources disease annotations

An autosomal recessive intellectual developmental disorder characterized by hyperphosphatasia and intellectual disability. Distinctive facial features including hypertelorism, long palpebral fissures, a nose with a broad bridge and a rounded tip, downturned corners of the mouth, and a thin upper lip are also often observed.

Identifier: DOID:0070431
Synonyms: HPMRS; hyperphosphatasia-intellectual disability syndrome; hyperphosphatasia with intellectual disability syndrome; hyperphosphatasia with mental retardation; hyperphosphatasia with mental retardation syndrome; Mabry disease
Parent terms: is a autosomal recessive intellectual developmental disorder; is a phosphorus metabolism disease; is a Multiple Abnormalities
Child terms with annotated genes: hyperphosphatasia with impaired intellectual development syndrome 5 (1); hyperphosphatasia with impaired intellectual development syndrome 1 (1); hyperphosphatasia with impaired intellectual development syndrome 2 (1); hyperphosphatasia with impaired intellectual development syndrome 4 (1)
Evidence codes: IEA electronic annotation

Associated genes (1):
- PER1 (Per1p): implicated via orthology, IEA based on PGAP3 (Hsa)

Further genes annotated to more specific terms (3):
- GPI13 (mannose-ethanolamine phosphotransferase GPI13)
- GPI18 (GPI-anchor transamidase GPI18)
- GWT1 (glucosaminyl-phosphotidylinositol O-acyltransferase)
